# ABIVERTINIB

Organism: Homo sapiens
Source: DGIdb

Targets (4):
- FLT3 (fms related receptor tyrosine kinase 3): JAX-CKB
- EGFR (epidermal growth factor receptor): inhibitor; ChEMBL, GuideToPharmacology
- JAK3 (Janus kinase 3): inhibitor; GuideToPharmacology
- BTK (Bruton tyrosine kinase): inhibitor; ChEMBL, GuideToPharmacology
